Meier-Gorlin syndrome 7
Rattus norvegicus, Rat Genome Database disease ontology annotations

A Meier-Gorlin syndrome that has material basis in homozygous or compound heterozygous mutation in the CDC45 gene on chromosome 22q11.

Identifier: DOID:0080518
Synonyms: CDC45-RELATED CONDITION; MGORS7
Parent terms: is a autosomal recessive disease; is a Meier-Gorlin syndrome
Evidence codes: ISO sequence orthology

Genes annotated directly (1):
- Cdc45 (cell division cycle 45): ISO from OMIM; ISO from ClinVar PMID:25741868
